Organism: Mus musculus (genes given as human orthologs)
Source: Harmonizome dataset MPO Gene-Phenotype Associations
Set type: phenotype
Association: gene-phenotype associations from phenotyping studies of knockout mice
Measurement: association by various assays depending on phenotype

Genes (36):
CDK5R1, SEMA4C, ATM, ATF2, TOR1A, AKT3, LYST, APC2, RORA, PAFAH1B1, KCNJ6, DAB1, KIF14, RPL27A, CRPPA, PAX6, CXCR4, POMK, MID1, ABL1, UNC5C, MYH10, ACP2, B4GALT2, CTNNA2,
EN1, PLXNB2, POU1F1, MARCKS, PLXNA2, ZNF423, RB1, ASTN1, FYN, RELN, ARFGEF2

Gene list: ectopic neuron
appearance of a neuron or group of neurons in a region where it is not normally found (Mammalian Phenotype Ontology, MP_0011723)
Link: http://www.informatics.jax.org/searches/Phat.cgi?id=MP:0011723
